Gene set: mir504
Organism: Homo sapiens
Source: Harmonizome dataset GeneRIF Biological Term Annotations
Set type: biological term
Association: gene-biological term associations from literature-supported statements describing functions of genes
Measurement: association by literature curation
microRNA 504. microRNAs (miRNAs) are short (20-24 nt) non-coding RNAs that are involved in post-transcriptional regulation of gene expression in multicellular organisms by affecting both the stability and translation of mRNAs. miRNAs are transcribed by RNA polymerase II as part of capped and polyadenylated primary transcripts (pri-miRNAs) that can be either protein-coding or non-coding. The primary transcript is cleaved by the Drosha ribonuclease III enzyme to produce an approximately 70-nt stem-loop precursor miRNA (pre-miRNA), which is further cleaved by the cytoplasmic Dicer ribonuclease to generate the mature miRNA and antisense miRNA star (miRNA*) products. The mature miRNA is incorporated into a RNA-induced silencing complex (RISC), which recognizes target mRNAs through imperfect base pairing with the miRNA and most commonly results in translational inhibition or destabilization of the target mRNA. The RefSeq represents the predicted microRNA stem-loop. [provided by RefSeq, Sep 2009] (NCBI Entrez Gene Database, 574507)

Genes (9):
- CCN2 (cellular communication network factor 2)
- CDK6 (cyclin dependent kinase 6)
- FOXP1 (forkhead box P1)
- IGF1R (insulin like growth factor 1 receptor)
- KL (klotho)
- MIR25 (microRNA 25)
- MIR30D (microRNA 30d)
- MIR504 (microRNA 504)
- TP53 (tumor protein p53)
